oleic acid binding (GO:0070538)
Mus musculus, miEAA, GO Annotations indirect mature

microRNAs (3):
- mmu-miR-17-5p
- mmu-miR-201-5p
- mmu-miR-29a-3p
